NCI-H292 cell
Homo sapiens, Enrichr library Tissue Protein Expression from ProteomicsDB

Set type: proteins with high abundance in a cell line or tissue by mass spectrometry
Resource: https://www.proteomicsdb.org/

Genes (301):
ABCG2 ACVR2B ADAM21 ADARB2 AFF1 ALOX12B ANKRD20A8P ANKRD37 ANXA2R ARGFX ARHGEF5 ARMS2 ART5 ASIC4 ASIC5 ATG13 B3GNT3 B3GNT4 BCAN BEX4 BEX5 BHLHE23 BMPR1A BMPR1B BSX
BUB1 C11orf65 C1QTNF12 C1QTNF8 C22orf15 C8orf76 C9orf85 CABLES1 CABLES2 CABYR CAPN13 CAPN14 CAPN6 CCDC107 CCDC170 CCDC197 CCDC30 CCHCR1 CCNA2 CCNB2 CCNI CCNJL CCNT2 CD37 CDC42BPG
CDK14 CDK16 CDK17 CDK18 CDK5R1 CDKL5 CELF6 CEP112 CER1 CERKL CFAP206 CFAP90 CILK1 CLUL1 CNGA1 CSAD CSTL1 DEFB130A DENND10P1 DEPDC4 DLX3 DMPK DNAAF4 DNAH1 DNAJC18
DVL1 DYRK1A EDN3 EGFL6 EMILIN3 EML5 ERBB3 ERCC6L2-AS1 ERFE ERN1 ETV7 F2RL2 FAM110C FAM151B FAM167A FAM89A FAM89B FAM8A1 FAT1 FBXO42 FCRL5 FGF13 FGFR3 FOLR1 FOXI1
FOXO6 FOXP2 FSBP FSTL5 FYB1 GABRR3 GJA8 GMNC GNG13 GPR119 GPR160 GPR162 GRIN3B GRK7 GRXCR1 GUCY2D H2BW2 H4C7 HAND1 HELT HLA-DQA2 HOMER1 HORMAD1 HOXC9 HOXD12
HRH1 IFITM5 INSM1 INSR IQCH IRX3 JAK2 KCNJ12 KIF25-AS1 KIF26B KLRC3 KRABD1 KRT12 KSR1 LATS1 LATS2 LHFPL2 LINC00470 LINC02899 LRRC24 LRRC28 LRRC34 LRRC38 LRRK2 LY6D
MAGEB6 MAP2K5 MAP3K12 MAP3K3 MAP3K6 MAP3K9 MAPK10 MARK1 MARK4 MDH1B MFRP MIB2 MOK MRTFA MSANTD1 MTLN MTUS2 MYOD1 MYORG NEK1 NHLRC1 NKD1 NKX2-3 NLGN4Y NOD1
NPAS4 NPTXR NTN3 NUAK2 NYAP1 NYNRIN OLFML2A OR10G2 OR10S1 OR14C36 OR2A12 OR2S2 OR5AU1 OSR2 OXCT2 PADI1 PAK6 PARP16 PCDHAC1 PCDHGA8 PDHA2 PEX26 PGAP2 PHF13 PIGQ
PIM3 PLA2G2C PLK2 PLK4 POLR2M POLR2MP1 PPDPFL PPP1R26 PPP1R27 PRDM9 PRKAA2 PRKCQ PRKCZ PRKD3 PRKX PRR9 PRRX2 RASSF1 RASSF5 RBFOX1 RBM48 RERGL RIMBP2 RPS6KA2 RPS6KA5
SAC3D1 SAMD15 SAV1 SEMA4F SEMG1 SEMG2 SERINC5 SETD1A SGCB SHLD2 SHOC1 SIAH1 SIK1 SIX6 SLC17A8 SLC17A9 SLC35D2 SLC36A4 SLC38A8 SLC4A5 SLC5A1 SLC7A11 SNRNP25 SPATS1 SPSB1
SPSB2 SPTLC3 ST13P4 STEAP1B STK17A STK33 STON2 TAAR9 TCEAL8 TCHH THAP2 TIPARP TM4SF20 TMEM150C TMEM175 TMEM74 TMEM94 TMEM95 TNRC6C TNS4 TOP1MT TRIM13 TSNARE1 TSPO TSPYL6
TTC14 TTC21A TXNRD3 UGT2B11 ULK1 ULK4 VGLL3 WDR45 WDR72 WNT3 XKR3 ZDHHC11 ZFC3H1 ZFY ZMYND10 ZNF10 ZNF248 ZNF462 ZNF493 ZNF563 ZNF578 ZNF585B ZNF69 ZNF818P ZNF83
ZSWIM6
